Organism: Homo sapiens
Source: Enrichr library Jensen DISEASES
Set type: genes associated with a disease
Resource: http://diseases.jensenlab.org/

Genes (16):
MAOA DRD4 LXN RTN4 EFS CGAS WASF2 POLR3A DISC2 WASF1 TPH2 SLC6A2 SLC6A4 OSBP2 DRD5 SLC6A3

Gene list: Oppositional defiant disorder
